Organism: Macaca mulatta
Source: Gene Ontology annotations
Aspect: biological process
Evidence codes: IEA electronic annotation

Genes annotated directly (1):
- UGT1A1 (UDP glucuronosyltransferase 1 family, polypeptide A1): involved in, IEA

GO term: bilirubin conjugation
The chemical reactions and pathways resulting in the formation of bilirubin monoglucuronide or bilirubin diglucuronide, water-soluble derivatives of bilirubin.
Identifier: GO:0006789
Parent terms: is a porphyrin-containing compound catabolic process
